TCF7 22412390 CHIPSEQ EML MOUSE
Mus musculus (genes given as human orthologs), ChEA3, literature ChIP-seq library

Content: genes bound by the factor in one published ChIP-seq study

Putative targets (1385):
AAK1, AARS2, AARSD1, ABCA2, ABCA3, ABCA4, ABCA7, ABCD4, ABHD6, ACACB, ACHE, ACOT11, ACOT7, ACOXL, ACY1, ADAM15, ADAMTS17, ADAMTS2, ADAMTS4, ADAMTSL5, ADAP1, ADAR, ADCY1, ADCY2, ADGRD1,
ADGRG1, ADGRG5, ADIPOR2, ADSS1, AFAP1L1, AFF3, AGAP1, AGO2, AGTPBP1, AGTRAP, AHDC1, AKAP8L, AKAP9, AKT2, ALDH4A1, ALG3, ALKBH3, ALOX5, ALPL, AMIGO1, AMPD1, AMPD2, ANGEL1, ANK1, ANKFN1,
ANKRD27, ANKRD35, ANKRD44, ANKRD53, ANKRD61, ANO8, ANP32A, ANTXR1, AOX1, AP2A1, AP3D1, APOA1, APOBEC2, APOE, APRT, AQP6, ARAP1, ARF1, ARFGEF2, ARHGAP19, ARHGAP22, ARHGAP26, ARHGAP39, ARHGAP40, ARHGAP45,
ARHGEF11, ARHGEF28, ARID1A, ARID3A, ARID3B, ARL4D, ARL8A, ARMC9, ARPC1A, ARPC3, ARPC5L, ARRDC5, ARSB, ART3, ASCC2, ASNSD1, ASPG, ASPNAT, ASPSCR1, ATG7, ATN1, ATOH8, ATP11A, ATP13A2, ATP5F1D,
ATP6V0C, ATP6V1G1, ATP8B2, ATP9B, ATPAF1, ATXN1, AZIN2, B3GNT7, B4GALNT1, B4GALT2, BAD, BAG3, BAHCC1, BAIAP2L1, BANP, BAZ1A, BAZ2B, BBS9, BBX, BCAN, BCAR1, BCAT2, BCL11B, BCL3, BCOR,
BEGAIN, BEND3, BEND4, BFSP2, BICD2, BICDL1, BIN3, BLK, BMI1, BMP8A, BPI, BPNT1, BRI3, BRI3BP, BRSK2, BTBD2, CABYR, CACNA1C, CACNA2D2, CACNB3, CACNG4, CACNG8, CADM4, CAMK1D, CAMK2A,
CAMK2G, CAMTA1, CAPN1, CAPN2, CAPN5, CARD11, CARD9, CARMIL1, CARMIL3, CASZ1, CBARP, CBFA2T2, CBLC, CBLN3, CBX6, CBX7, CCDC12, CCDC14, CCDC142, CCDC150, CCDC40, CCDC57, CCDC85B, CCDC9, CCDC92,
CCIN, CCNC, CCND1, CCND2, CCRL2, CD247, CD276, CD34, CD5, CD82, CDC16, CDC42BPA, CDC42EP4, CDC45, CDCA5, CDH17, CDKAL1, CDX1, CEBPE, CELF1, CELF4, CELF5, CELSR1, CENPI, CENPT,
CEP192, CEP290, CFDP1, CHD2, CHD5, CHD7, CHMP1B, CHMP2A, CHRDL2, CHST12, CIMIP2B, CIRBP, CISD3, CKLF, CKMT1A, CLASRP, CLCC1, CLDN14, CLDND2, CLEC4G, CLIP2, CLPB, CMTM7, CMTR1, CNIH2,
CNIH3, COG7, COG8, COIL, COL13A1, COL23A1, COL26A1, COLQ, COMMD3, COMMD7, COMMD9, COPS6, COPS7B, COQ2, CORO1A, CORO6, COX19, COXFA4L2, CPEB3, CPNE2, CRACR2A, CRCP, CRISPLD2, CRYGN, CRYL1,
CSDE1, CSF2RB, CSGALNACT2, CSK, CSNK1G2, CSNK2A2, CSRP1, CSTB, CTDSP1, CTNNB1, CTSB, CTTN, CTTNBP2, CUBN, CUX1, CXXC5, CYBA, CYP26B1, CYP2W1, CYRIB, DAPK2, DAPK3, DAPP1, DBNDD1, DBP,
DCAF15, DCAF4, DCAKD, DCST1, DCTD, DCUN1D2, DCUN1D4, DDA1, DDHD1, DDI2, DDIT4, DDRGK1, DDX23, DEDD2, DENND2D, DENND6B, DEPDC5, DGKG, DHRS13, DHX32, DIO1, DIP2A, DIS3L2, DISC1, DMAP1,
DMWD, DNAAF1, DNAAF5, DNAJB5, DNAJC11, DNAJC16, DNAJC7, DNM1, DNMT3A, DOCK6, DOHH, DOK2, DOK3, DOK4, DOP1B, DPCD, DQX1, DRC9, DRG2, DTNB, DTX1, DTX2, DUS1L, DUSP28, DUSP29,
DUSP7, DYM, DYNC2LI1, DYNLT2B, E2F6, ECE2, ECM1, ECT2L, EDARADD, EFCC1, EFNA2, EFNA4, EGFL7, EGLN3, EHD2, EIF2AK1, EIF2B1, EIF2D, EIF3G, EIF3H, EIF3L, EIF4ENIF1, EIF5B, ELF4, ELL,
ELOA, ELOVL5, EMID1, ENHO, ENO1, ENTHD1, ENTREP3, EPHB2, EPOR, EPS15L1, ERG, ERI3, ERRFI1, ETHE1, ETNK2, ETV3, ETV5, EVI5L, EXTL3, F12, FAHD2A, FAM169A, FAM187B, FANCC, FANCE,
FANK1, FARS2, FBLN5, FBXL18, FBXO10, FBXO21, FBXO31, FBXO46, FBXW2, FBXW4, FBXW8, FCHO1, FCHSD1, FERMT3, FGD3, FGF3, FHAD1, FILIP1L, FIS1, FIZ1, FLNB, FLOT1, FLRT2, FLT3, FMNL2,
FNDC7, FOXC1, FOXH1, FOXRED1, FRMD8, FURIN, FUT7, GABBR2, GADD45B, GALNT2, GALR1, GALR3, GARNL3, GAS2L2, GATA2, GBF1, GCAT, GCK, GCNT2, GCNT4, GEM, GEMIN7, GFOD1, GGA1, GGT7,
GIT1, GK5, GLB1L, GLDN, GLIPR2, GLIS2, GLRX2, GLS2, GMDS, GMPR, GNA11, GNA12, GNA15, GNAI2, GNAL, GNAS, GNAZ, GNB1L, GNB2, GNG12, GNG7, GORASP1, GP5, GPAT2, GPAT4,
GPATCH3, GPC5, GPR179, GPR20, GPS1, GPSM2, GRAMD4, GRAP2, GRHL3, GRIA2, GRIFIN, GRIN1, GRIP2, GRK6, GRM4, GSTM2, GSTP1, GTF2H3, GTF2IRD1, GTF2IRD2, GTF3C3, GTF3C5, GTPBP1, GTPBP3, GUF1,
GYPC, GYS2, GZMM, H2AC15, H2AC20, H2AC7, H2AC8, H2BC9, H3C4, H3C7, H4C12, H4C2, H4C3, H4C4, HDAC10, HDAC7, HELZ, HEMK1, HES1, HES3, HES6, HEXB, HGFAC, HGSNAT, HHAT,
HIC1, HIP1, HIVEP2, HLCS, HM13, HMG20A, HMGA2, HNRNPL, HOGA1, HOPX, HOXA7, HOXD12, HOXD3, HPCA, HPCAL1, HPS4, HRC, HRH2, HRH3, HS1BP3, HS6ST1, HSD17B12, HSDL1, HSPA12B, HUWE1,
HVCN1, HYAL3, HYLS1, ID1, IER3, IFT54, IFT88, IGF2BP3, IL16, IL17D, IL1RAPL1, IL21R, IMMP2L, IMPDH1, IMPDH2, INA, INF2, INO80B, INPP4A, INPP5A, INPP5D, INSM2, INTS1, IQCE, IQGAP2,
IRAK2, IRF2BP1, IRGQ, ISCU, ISLR2, ITGA9, ITM2C, ITPA, ITPK1, ITPKC, ITPR2, ITPRIPL2, ITSN1, JADE1, JAG2, JARID2, JDP2, JUND, KBTBD7, KCNJ6, KCNK9, KCNMA1, KCNN3, KCNN4, KCNQ1,
KCNS2, KCNT1, KCTD15, KCTD17, KDM2B, KDM5B, KHNYN, KIF21B, KIF22, KIF5A, KISS1R, KLC2, KLF1, KLF16, KLHDC1, KLHL7, KLHL8, KMT2B, KMT5B, KREMEN1, LAMB2, LAMC1, LAMC3, LAMTOR5, LARS2,
LAT2, LATS2, LDB1, LDLRAD3, LDLRAP1, LEF1, LEMD2, LGALS8, LGR6, LHFPL4, LHFPL5, LHPP, LHX3, LIF, LIMD2, LIMK1, LIMK2, LIN7B, LIPC, LIPE, LITAF, LLGL1, LMNA, LMNB2, LPIN1,
LRCH1, LRFN1, LRRC25, LRRC47, LRRC59, LRRC8B, LRRK1, LSM10, LSM14B, LTBP3, LUZP1, LYRM2, LYZL4, MACROD1, MACROH2A1, MAD1L1, MADD, MAFF, MAGI1, MAGOH, MALAT1, MAN1C1, MAN2A2, MANF, MAP3K19,
MAP3K6, MAP4K2, MAP4K5, MAPK11, MAPKAPK2, MAPKBP1, MAPT, MARK4, MARS2, MAST2, MAVS, MC5R, MCM2, MCM3AP, MCOLN1, MDC1, MDGA1, MDM4, MDN1, MED12L, MED18, MED28, MED6, MEF2A, MEF2B,
METAP2, METRNL, METTL27, MEX3D, MFGE8, MFSD8, MGAT1, MGAT4A, MGRN1, MICALL1, MICALL2, MICU2, MIR1199, MIR150, MIR23B, MIR24-1, MIR27B, MIR599, MIR718, MIR760, MIR875, MITF, MLLT6, MMD, MMP14,
MMP24, MMP28, MORN1, MOS, MRGPRE, MROH2A, MRPL15, MRPL21, MRPL22, MRPL33, MRPL36, MRPL37, MRPL42, MRPL48, MRPS21, MRPS24, MRPS31, MRTFB, MSH3, MSH4, MST1R, MTFR2, MTMR1, MUC5B, MXD3,
MYADM, MYBPC2, MYBPC3, MYCN, MYH7B, MYH9, MYL11, MYL6B, MYO1C, MYOM3, NAA16, NAB2, NACAD, NACC2, NAV2, NCF1, NCLN, NCOA2, NCS1, NDUFA11, NDUFB11, NDUFS6, NECAB3, NECTIN2, NEMP1,
NENF, NEO1, NET1, NFATC1, NFATC2, NFE2, NFIB, NFIC, NFIX, NFKB1, NFKBIL1, NFKBIZ, NFRKB, NHERF4, NIBAN1, NIBAN2, NINJ1, NIPAL2, NKIRAS2, NLE1, NLGN2, NLRX1, NOL10, NOL12, NOL3,
NOP53, NOS1AP, NOS3, NOSIP, NOTCH2, NPAS4, NPEPPS, NPHP1, NPTXR, NR1H3, NRF1, NRIP1, NRIP3, NRROS, NSMCE1, NT5C2, NTNG2, NUCB1, NUDC, NUDT17, NUP214, NUP42, NUP50, NXN, NXNL2,
OAF, OAZ1, OGDHL, OIT3, OPALIN, OPRM1, ORAI2, OSBPL10, OSBPL1A, OSBPL5, OTULIN, P4HTM, PABPC4, PACC1, PACS2, PADI4, PARP10, PARP3, PARP9, PARVB, PARVG, PATZ1, PCGF2, PCGF5, PCNX2,
PCNX3, PCYOX1L, PCYT2, PDCD1, PDE2A, PDE4D, PDE5A, PDE7A, PDGFB, PDLIM7, PDPK1, PDSS2, PDXP, PDZD2, PEBP4, PEDS1, PEPD, PEX14, PEX6, PFDN2, PFDN5, PFKP, PFN3, PGAM1, PGK1,
PHC2, PHC3, PHF21A, PHF21B, PHLPP1, PICK1, PIDD1, PIGC, PIGK, PIGT, PIK3R6, PIM1, PIM2, PITPNC1, PITRM1, PITX3, PKD1L2, PKD2L2, PKIG, PKN3, PKP2, PLA2G5, PLBD2, PLCG2, PLCH2,
PLCL1, PLEC, PLEKHA5, PLEKHG2, PLEKHG3, PLEKHO1, PLEKHO2, PLOD1, PLPP3, PLSCR3, PLXNC1, PLXND1, PMEPA1, PNKD, PNRC2, PODXL2, POLL, POLR2F, POLR2L, POLR3B, POLR3H, POMP, POP1, POR, PPA2,
PPM1D, PPM1G, PPM1J, PPP1R16A, PPP2R2C, PPP2R5B, PPP2R5C, PRDM11, PREX1, PRKAG1, PRKAG2, PRKCQ, PRKRIP1, PRPSAP1, PRR12, PRR5, PRRC2B, PRRT2, PRRT3, PRSS16, PRTG, PSD4, PSMB3, PSMD2, PSTPIP1,
PSTPIP2, PTCH1, PTDSS2, PTGR3, PTH1R, PTH2, PTK2, PTK2B, PTMS, PTP4A3, PTPN21, PTPRE, PTPRS, PURA, PURG, PVR, PYCR3, QRICH1, QSER1, QTMAN, RAB11FIP4, RAB25, RAB3IL1, RAB4A, RAB4B,
RABGGTA, RAD51B, RAD54B, RALGDS, RAMP1, RAP1GAP2, RAP1GDS1, RAPGEF1, RAPGEF3, RARA, RASAL1, RASGRP2, RASSF1, RBBP5, RBM10, RBM28, RBPMS, RBPMS2, RCAN3, RCBTB1, RCC1L, RCC2, RCSD1, RENBP, RERE,
RET, REXO1, RFLNB, RFNG, RFT1, RFX4, RFX7, RGL1, RGS12, RHBDF2, RHBDL3, RHCG, RNASEH1, RNASEK, RNF114, RNF121, RNF182, RNF185, RNF220, RNF26, RNF43, RNF7, RNPEP, RNU11, ROPN1,
ROR2, RP1, RPA1, RPL13, RPL17, RPL18, RPL31, RPL35, RPL35A, RPL38, RPLP2, RPRD1B, RPS19BP1, RPS3, RPUSD4, RRP12, RRP9, RSPH14, RTN4R, RUFY1, RUFY4, RUNX1, RUNX2, RUNX3, RUSC1,
RUVBL1, RXRA, S1PR4, SACK1E, SACK1H, SAMD7, SAMHD1, SAP30BP, SAR1B, SART1, SART3, SASH1, SBNO1, SBNO2, SCAMP5, SCN1B, SCN8A, SCNN1B, SCPEP1, SCRT1, SDC1, SDC3, SDCCAG8, SEC22A, SEC22B,
SEC22C, SEC24C, SELENON, SEMA3B, SEMA3G, SEMA4D, SEMA6A, SEMA7A, SERGEF, SERINC5, SF1, SF3A3, SGSH, SGTB, SH2B2, SH2D3C, SH3BP5, SH3GLB2, SH3TC2, SHC1, SHC3, SHISA5, SIK3, SIL1, SIPA1,
SIRAL1, SIRT7, SKIC8, SLA2, SLC11A1, SLC11A2, SLC16A14, SLC17A7, SLC1A7, SLC22A15, SLC22A23, SLC23A2, SLC25A13, SLC25A35, SLC25A42, SLC25A45, SLC25A5, SLC29A4, SLC2A4, SLC2A6, SLC2A8, SLC34A3, SLC35B3, SLC35D2, SLC35E4,
SLC39A11, SLC39A14, SLC41A3, SLC43A3, SLC45A4, SLC49A4, SLC6A6, SLC7A11, SLC7A8, SLC8B1, SMAD3, SMAD5, SMAD7, SMAP2, SMARCA4, SMN1, SMTN, SMU1, SMUG1, SMYD4, SNAI1, SNAPIN, SNHG12, SNORA52, SNORA61,
SNORD104, SNORD15A, SNORD55, SNORD68, SNORD88C, SNORD99, SNRNP27, SNRNP70, SNRPA1, SNRPC, SNX29, SNX30, SNX31, SNX4, SNX5, SOCS7, SOHLH2, SOX13, SP2, SPAG1, SPATA20, SPC25, SPEG, SPHK2, SPI1,
SPIRE2, SPNS2, SPR, SPSB1, SPTLC1, SRA1, SRC, SRCIN1, SRPRA, SRRM4, SSBP4, SSR2, ST3GAL4, ST6GALNAC3, STAB1, STAG1, STAMBP, STAT1, STIM1, STK16, STK38L, STK4, STN1, STOML2, STON2,
STRN4, STX11, SUGP1, SULF2, SULT2B1, SUMO2, SUN2, SV2C, SVBP, SYNGR1, SYP, SYTL1, TAB1, TACO1, TAF13, TAF1B, TAF1C, TANGO6, TAPBP, TAS1R1, TAS1R2, TAS1R3, TBC1D16, TBC1D8, TBC1D9B,
TBCE, TBX6, TCF7, TEP1, TESC, TET3, TEX10, THAP3, THOC2, THRA, THSD7B, TIAM1, TICAM2, TIFA, TIRAP, TJP2, TK2, TLE3, TLE5, TM6SF2, TMBIM1, TMBIM4, TMC1, TMC6, TMED9,
TMEM123, TMEM151A, TMEM151B, TMEM163, TMEM167B, TMEM176A, TMEM176B, TMEM184A, TMEM184B, TMEM216, TMEM270, TMEM40, TMEM44, TMEM50A, TMEM63A, TMEM95, TMPRSS6, TMSB4X, TNFAIP3, TNFAIP8, TNFRSF19, TNFSF12, TNFSF12-TNFSF13, TNK2, TNKS,
TNNI1, TNRC18, TNS1, TNS3, TNXB, TOMM34, TONSL, TOP1, TOP3B, TRAF3, TRAPPC9, TRIM62, TRIM8, TRIO, TRIP4, TRMT1, TRNP1, TRPC2, TRPC7, TRPM1, TRPM2, TRPV2, TSEN15, TSGA13, TSHZ1,
TSLIG3B, TSPAN15, TSPAN2, TSPAN4, TSPAN5, TSPAN9, TSPOAP1, TTBK1, TTC17, TTC28, TTC36, TTC7A, TTLL1, TTLL4, TUBB2A, TUT7, TXNDC9, TXNIP, TXNRD1, TXNRD2, TYW1, U2AF2, UBAC1, UBALD1, UBC,
UBE2G2, UBE2L3, UBR1, UBXN11, UFD1, UGGT1, UIMC1, UMPS, UNC13A, UNC13D, UNC45B, UNC5A, UNC93B1, USF1, USP30, USP48, USP6NL, USP7, UST, UTP23, UTRN, UVRAG, VAMP1, VANGL1, VANGL2,
VAV3, VEGFB, VGF, VGLL4, VHL, VKORC1L1, VMAC, VPS13B, VPS37D, VPS45, VRK2, WDFY4, WDR18, WDR48, WDR55, WDR6, WDR7, WNK2, WNT5B, WNT6, WNT9A, WRN, XKR6, XKR7, XKR8,
XPO5, XRCC3, XRRA1, YBX3, YIF1A, YPEL1, YPEL3, ZBTB10, ZBTB16, ZBTB32, ZBTB39, ZBTB7B, ZC3H7A, ZC3H7B, ZCCHC24, ZDHHC18, ZDHHC7, ZDHHC8, ZER1, ZFPL1, ZFPM1, ZFTRAF1, ZFYVE21, ZHX2, ZKSCAN1,
ZKSCAN5, ZMIZ1, ZMYM5, ZNF276, ZNF496, ZNRF3, ZSCAN21, ZSWIM1, ZW10, ZYG11B
